GOMF_DAMAGED_DNA_BINDING
Mus musculus, MSigDB 2026.2.Mm, GO molecular function

damaged DNA binding

Exact source: GO:0003684

Members (69):
- Apex1 (apurinic/apyrimidinic endonuclease 1)
- Aptx (aprataxin)
- Aunip (aurora kinase A and ninein interacting protein)
- Blm (Bloom syndrome, RecQ like helicase)
- Brca1 (breast cancer 1, early onset)
- Brme1 (break repair meiotic recombinase recruitment factor 1)
- Crebbp (CREB binding protein)
- Cry2 (cryptochrome circadian regulator 2)
- Cul4b (cullin 4B)
- Cyren (cell cycle regulator of NHEJ)
- Dclre1a (DNA cross-link repair 1A)
- Dclre1b (DNA cross-link repair 1B)
- Dclre1c (DNA cross-link repair 1C)
- Ddb1 (damage specific DNA binding protein 1)
- Ddb2 (damage specific DNA binding protein 2)
- Ep300 (E1A binding protein p300)
- Ercc1 (excision repair cross-complementing rodent repair deficiency, complementation group 1)
- Ercc2 (excision repair cross-complementing rodent repair deficiency, complementation group 2)
- Ercc4 (excision repair cross-complementing rodent repair deficiency, complementation group 4)
- Ercc5 (excision repair cross-complementing rodent repair deficiency, complementation group 5)
- H2ax (H2A.X variant histone)
- Hmces (5-hydroxymethylcytosine (hmC) binding, ES cell specific)
- Hmgb1 (high mobility group box 1)
- Hmgb2 (high mobility group box 2)
- Kdm4d (lysine (K)-specific demethylase 4D)
- Msh2 (mutS homolog 2)
- Msh3 (mutS homolog 3)
- Msh6 (mutS homolog 6)
- Mutyh (mutY DNA glycosylase)
- Nbn (nibrin)
- Neil1 (nei endonuclease VIII-like 1 (E. coli))
- Neil2 (nei like 2 (E. coli))
- Neil3 (nei like 3 (E. coli))
- Nthl1 (nth (endonuclease III)-like 1 (E.coli))
- Ogg1 (8-oxoguanine DNA-glycosylase 1)
- Parp1 (poly (ADP-ribose) polymerase family, member 1)
- Parp2 (poly (ADP-ribose) polymerase family, member 2)
- Pcna (proliferating cell nuclear antigen)
- Polb (polymerase (DNA directed), beta)
- Pold1 (polymerase (DNA directed), delta 1, catalytic subunit)
- Polh (polymerase (DNA directed), eta (RAD 30 related))
- Poli (polymerase (DNA directed), iota)
- Polk (polymerase (DNA directed), kappa)
- Pot1a (protection of telomeres 1A)
- Pot1b (protection of telomeres 1B)
- Rad23a (RAD23 homolog A, nucleotide excision repair protein)
- Rad23b (RAD23 homolog B, nucleotide excision repair protein)
- Rbbp8 (retinoblastoma binding protein 8, endonuclease)
- Recql4 (RecQ protein-like 4)
- Rev1 (REV1, DNA directed polymerase)
- Rpa1 (replication protein A1)
- Rpa2 (replication protein A2)
- Rpa3 (replication protein A3)
- Rps3 (ribosomal protein S3)
- Sde2 (SDE2 telomere maintenance homolog (S. pombe))
- Sirt6 (sirtuin 6)
- Smc6 (structural maintenance of chromosomes 6)
- Trp53bp1 (transformation related protein 53 binding protein 1)
- Trp63 (transformation related protein 63)
- Trpc2 (transient receptor potential cation channel, subfamily C, member 2)
- Ung (uracil DNA glycosylase)
- Wrn (Werner syndrome RecQ like helicase)
- Xpa (xeroderma pigmentosum, complementation group A)
- Xpc (xeroderma pigmentosum, complementation group C)
- Xrcc1 (X-ray repair complementing 1)
- Xrcc5 (X-ray repair complementing 5)
- Xrcc6 (X-ray repair cross complementing 6)
- Zfp1005 (zinc finger protein 1005)
- Zfp600 (zinc finger protein 600)
